Organism: Homo sapiens
Source: Harmonizome dataset Pathway Commons Protein-Protein Interactions
Set type: interacting protein
Association: protein-protein associations from low-throughput or high-throughput protein-protein interaction data
Measurement: association by data aggregation

Genes (120):
- A2M (alpha-2-macroglobulin)
- ACP2 (acid phosphatase 2, lysosomal)
- ADAMTSL5 (ADAMTS like 5)
- ADGRE5 (adhesion G protein-coupled receptor E5)
- ADNP (activity dependent neuroprotector homeobox)
- APMAP (adipocyte plasma membrane associated protein)
- ASAH1 (N-acylsphingosine amidohydrolase 1)
- ATP1B3 (ATPase Na+/K+ transporting subunit beta 3)
- ATP6AP1 (ATPase H+ transporting accessory protein 1)
- ATXN7 (ataxin 7)
- BSG (basigin (Ok blood group))
- BTD (biotinidase)
- BTN2A1 (butyrophilin subfamily 2 member A1)
- CALR (calreticulin)
- CD109 (CD109 molecule)
- CD276 (CD276 molecule)
- CD36 (CD36 molecule (CD36 blood group))
- CD44 (CD44 molecule (IN blood group))
- CLN5 (CLN5 lysosomal BMP synthase)
- CLPTM1 (CLPTM1 regulator of GABA type A receptor forward trafficking)
- CLU (clusterin)
- COL5A1 (collagen type V alpha 1 chain)
- COLGALT1 (collagen beta(1-O)galactosyltransferase 1)
- CRTAP (cartilage associated protein)
- CTSD (cathepsin D)
- DCN (decorin)
- DNASE2 (deoxyribonuclease 2, lysosomal)
- DPP7 (dipeptidyl peptidase 7)
- DSG1 (desmoglein 1)
- ECE1 (endothelin converting enzyme 1)
- EFEMP2 (EGF-like fibulin extracellular matrix protein 2)
- ELN (elastin)
- EMC1 (ER membrane protein complex subunit 1)
- ERO1A (endoplasmic reticulum oxidoreductase 1 alpha)
- EYS (EGF-like photoreceptor maintenance factor)
- FBLN2 (fibulin 2)
- FBLN5 (fibulin 5)
- FBN2 (fibrillin 2)
- FKBP10 (FKBP prolyl isomerase 10)
- FKBP9 (FKBP prolyl isomerase 9)
- FOLR1 (folate receptor alpha)
- FURIN (furin, paired basic amino acid cleaving enzyme)
- GAA (alpha glucosidase)
- GBA1 (glucosylceramidase beta 1)
- GLMP (glycosylated lysosomal membrane protein)
- GNS (glucosamine (N-acetyl)-6-sulfatase)
- GUSB (glucuronidase beta)
- HEXA (hexosaminidase subunit alpha)
- HSPA13 (heat shock protein family A (Hsp70) member 13)
- HSPG2 (heparan sulfate proteoglycan 2)
- HYOU1 (hypoxia up-regulated 1)
- IGF2R (insulin like growth factor 2 receptor)
- ITGA3 (integrin subunit alpha 3)
- ITGA5 (integrin subunit alpha 5)
- ITGAV (integrin subunit alpha V)
- ITGB1 (integrin subunit beta 1)
- L1CAM (L1 cell adhesion molecule)
- LAMA5 (laminin subunit alpha 5)
- LAMC1 (laminin subunit gamma 1)
- LAMP1 (lysosome associated membrane protein 1)
- LAMP2 (lysosome associated membrane protein 2)
- LGALS3BP (galectin 3 binding protein)
- LNPEP (leucyl and cystinyl aminopeptidase)
- LOX (lysyl oxidase)
- LTBP1 (latent transforming growth factor beta binding protein 1)
- M6PR (mannose-6-phosphate receptor, cation dependent)
- MAN2B1 (mannosidase alpha class 2B member 1)
- MARCKS (myristoylated alanine rich protein kinase C substrate)
- MFAP2 (microfibril associated protein 2)
- MFAP4 (microfibril associated protein 4)
- MFAP5 (microfibril associated protein 5)
- MYOC (myocilin)
- NCEH1 (neutral cholesterol ester hydrolase 1)
- NCSTN (nicastrin)
- NOMO1 (NODAL modulator 1)
- NPC1 (NPC intracellular cholesterol transporter 1)
- NUP210 (nucleoporin 210)
- P3H1 (prolyl 3-hydroxylase 1)
- P4HA1 (prolyl 4-hydroxylase subunit alpha 1)
- P4HTM (prolyl 4-hydroxylase, transmembrane)
- PCYOX1 (prenylcysteine oxidase 1)
- PIGR (polymeric immunoglobulin receptor)
- PIGS (phosphatidylinositol glycan anchor biosynthesis class S)
- PIGT (phosphatidylinositol glycan anchor biosynthesis class T)
- PLA2G15 (phospholipase A2 group XV)
- PLOD1 (procollagen-lysine,2-oxoglutarate 5-dioxygenase 1)
- PLOD2 (procollagen-lysine,2-oxoglutarate 5-dioxygenase 2)
- PLOD3 (procollagen-lysine,2-oxoglutarate 5-dioxygenase 3)
- PLXNB2 (plexin B2)
- PODXL2 (podocalyxin like 2)
- POFUT4 (protein O-fucosyltransferase 4)
- PPT1 (palmitoyl-protein thioesterase 1)
- PSAP (prosaposin)
- RHOB (ras homolog family member B)
- SCARB1 (scavenger receptor class B member 1)
- SCARB2 (scavenger receptor class B member 2)
- SEL1L (SEL1L adaptor subunit of SYVN1 ubiquitin ligase)
- SERPINA1 (serpin family A member 1)
- SETD3 (SET domain containing 3, actin N3(tau)-histidine methyltransferase)
- SGSH (N-sulfoglucosamine sulfohydrolase)
- SIAE (sialic acid acetylesterase)
- SLC3A2 (solute carrier family 3 member 2)
- SPRY2 (sprouty RTK signaling antagonist 2)
- SSR1 (signal sequence receptor subunit 1)
- STOM (stomatin)
- STT3A (STT3 oligosaccharyltransferase complex catalytic subunit A)
- STT3B (STT3 oligosaccharyltransferase complex catalytic subunit B)
- SUMF1 (sulfatase modifying factor 1)
- SUN2 (Sad1 and UNC84 domain containing 2)
- TFRC (transferrin receptor)
- TMX3 (thioredoxin related transmembrane protein 3)
- TPBG (trophoblast glycoprotein)
- TPP1 (tripeptidyl peptidase 1)
- TREML2 (triggering receptor expressed on myeloid cells like 2)
- TSPEAR (thrombospondin type laminin G domain and EAR repeats)
- TUBB (tubulin beta class I)
- TUBB4A (tubulin beta 4A class IVa)
- TXNDC15 (thioredoxin domain containing 15)
- VCAN (versican)
- VPS37C (VPS37C subunit of ESCRT-I)

Gene list: FBN1
fibrillin 1. This gene encodes a member of the fibrillin family. The encoded protein is a large, extracellular matrix glycoprotein that serve as a structural component of 10-12 nm calcium-binding microfibrils. These microfibrils provide force bearing structural support in elastic and nonelastic connective tissue throughout the body. Mutations in this gene are associated with Marfan syndrome, isolated ectopia lentis, autosomal dominant Weill-Marchesani syndrome, MASS syndrome, and Shprintzen-Goldberg craniosynostosis syndrome. [provided by RefSeq, Jul 2008] (NCBI Entrez Gene Database, 2200)
Link: http://www.ncbi.nlm.nih.gov/gene/2200
